GO term: Hsp70 protein binding
Species: Arabidopsis thaliana
Database: Gene Ontology annotations
Description: Binding to a Hsp70 protein, heat shock proteins around 70kDa in size.
Identifier: GO:0030544
Parent terms: is a heat shock protein binding; is a protein-folding chaperone binding
Aspect: molecular function
Evidence codes: IBA biological aspect of ancestor; IDA direct assay; IEA electronic annotation

Genes annotated directly (8):
- AT3G11450 (DnaJ and Myb-like DNA-binding domain-containing protein): enables, IEA; IBA
- maMYB (Duplicated homeodomain-like superfamily protein): enables, IEA; IBA
- J2 (DNAJ homologue 2): enables, IEA
- ATERDJ3B (DNAJ heat shock family protein): enables, IEA
- J3 (DNAJ homologue 3): enables, IEA
- TDX (tetraticopeptide domain-containing thioredoxin): enables, IDA PMID:12433921; IBA
- AT5G06110 (DnaJ and myb-like DNA-binding domain-containing protein): enables, IEA; IBA
- Fes1A (Fes1A): enables, IDA PMID:20536787

Genes annotated directly: enables, IBA (5):
- AT3G57340 (DnaJ heat shock amino-terminal domain protein (DUF1977))
- AT5G05750 (DNAJ heat shock N-terminal domain-containing protein)
- AT5G49060 (DnaJ heat shock amino-terminal domain protein (DUF1977))
- HIP1 (HSP70-interacting protein 1)
- TPR2
